# paraxial mesoderm morphogenesis

Organism: Homo sapiens
Source: Gene Ontology annotations
Aspect: biological process
Evidence codes: ISS sequence or structural similarity

The process in which the anatomical structures of the paraxial mesoderm are generated and organized.

Genes annotated directly (1):
- SMAD2 (SMAD family member 2): involved in, ISS

Further genes annotated to more specific terms (1):
- FOXC1 (forkhead box C1)

Identifier: GO:0048340
Parent terms: is a mesoderm morphogenesis; is a mesenchyme morphogenesis; part of paraxial mesoderm development
Child terms with annotated genes: paraxial mesoderm formation (1)
